# Apraxia

Organism: Homo sapiens
Source: Harmonizome dataset DisGeNET Gene-Phenotype Associations
Set type: phenotype
Association: gene-phenotype associations curated from genetic association studies
Measurement: genetic association by data aggregation from genome-wide association and other genetic association studies

An agnosia that is a loss of the ability to map out physical actions in order to repeat them in functional activities. (Human Disease Ontology, DOID_0060135)

Genes (7):
- ATP13A2 (ATPase cation transporting 13A2)
- BCL11A (BCL11 transcription factor A)
- FOXP2 (forkhead box P2)
- MAPT (microtubule associated protein tau)
- PANK2 (pantothenate kinase 2)
- PLA2G6 (phospholipase A2 group VI)
- SYNJ1 (synaptojanin 1)

Link: https://www.disgenet.org/browser/0/1/0/C0543874
